r6 part of dorsal cochlear nucleus
Mus musculus (genes given as human orthologs), Harmonizome dataset Allen Brain Atlas Adult Mouse Brain Tissue Gene Expression Profiles

Set type: tissue
Association: gene-tissue associations by differential expression of gene across tissues
Measurement: gene expression by in situ hybridization

High expression (1645):
SPG11 HMGCL PCF11 CCDC157 ALPL ECM1 CENPU UQCR11 TIE1 ESS2 LSM14A SPAST ZNF12 EVI2B UBXN10 ZNF454 YAE1 SLC16A9 PRXL2A OTX2 FADS2 NPAT TCF21 S1PR3 EPAS1
TMEM26 PYROXD1 PHPT1 LIAT1 DISP1 ABCC1 PTPRH ACADSB ABRAXAS2 TARS2 C12orf60 PHF21A INIP PRRG3 C2orf42 RUSF1 EIF2A CASP9 ZNF764 MID2 CRTAP CTNND1 CLTB IMPG2 OR6B1
ATG16L2 C5orf52 CBLC OR2T1 STARD13 SFXN1 C8orf82 LDAF1 NWD1 FKBP9 LVRN IP6K3 NOL8 SPRY1 ADAM2 ABHD4 TP53BP2 ATP11A MIGA1 TMEM147 CRTC3 EMP1 SOD3 FSTL3 PLK3
ARL3 ATRAID CYSLTR1 TMEM232 RAP2C CMTM8 BRS3 FBXO16 TEX12 NOTCH2 SNTA1 OTUD4 MRPL27 SCX S1PR4 DNAJC19 RANBP10 CCL20 DUS2 NEO1 SCPEP1 RNASEH2C KLHL26 LOXL4 PDGFB
GP1BA LIM2 COL4A4 CHRAC1 NEMP2 PRDX4 YIPF3 TAS2R10 EPM2A PDK4 CST9L SH3BP5 AMPD2 NFAT5 UNC13D CCDC80 NFYA NME8 STXBP4 TBATA HYOU1 CFAP263 CARD9 MED4 SMAD7
ETS1 MEP1B FUCA1 TRNAU1AP OTUD6B VASN TRPV4 TSSK3 TBC1D1 RAB2B CBLIF MMP2 GBP7 ADORA2B MELTF SSH1 CFAP65 INPPL1 TRPM3 HSPA5 F2RL3 RBM8A SH3RF1 UPP1 SYTL1
KPLCE CTNNAL1 MRPL58 OR13D1 CNOT2 HECA AOX1 FANCM ACKR4 FNDC3B HDAC3 SCYL1 CFAP206 TMEM72 CYBA ALKBH5 AQP11 MGMT PARD6B MOV10 ENPEP GCM1 NEDD1 COX7A1 C3orf62
NDST1 ACAA2 PHLDB2 ARMH1 SDF2 R3HCC1L TYW5 ICOS SLC5A6 MGP TMEM65 ADGRF3 MARCHF3 ARMC2 ECH1 TRIM6-TRIM34 UPF1 MPI TSPO RBM46 VCAM1 CEMIP UTP4 PREP HEPH
PRRG2 DGCR2 AREG C5AR1 ATP5PD SLC39A12 CCN5 EPCIP S1PR2 FBLN5 INPP1 CDNF SYPL1 DHTKD1 CPSF4 SLC16A4 CA14 CDK19 DSG1 SPEF1 SLC4A5 ZCCHC8 MRGPRX3 CPXCR1 UBAP1
RASSF9 AXL NFATC1 ANAPC1 IGF2BP2 TMCO5A ADAMTSL5 CCDC174 RHOBTB3 TLX3 CTNNA1 LOC81691 SLC24A5 PRXL2C P2RX7 OSBPL11 RNF126 PLD2 ALDH6A1 TMEM237 SLC35G1 CHLSN ZUP1 PCYT2 SMPD1
ACE2 EPHX4 DHX38 SLC35B3 GRB7 CAPRIN1 SMYD4 TULP1 EMILIN3 NFE2L1 C5orf15 PGPEP1 ENAM PHKB TFAM KLF3 TEX46 TNFRSF1A XPA ADAT2 PSENEN INTS1 GPR137 CLRN1 CDYL
LCP1 HEMK1 ZKSCAN8 NCBP1 ABCB8 SATB1 BUB1 LIPK PRR32 TOR1B MFRP WBP4 WFDC2 ZNF658 TCAP EFEMP2 C1QA PRR15 ZNF217 CTLA4 SLC39A13 SORBS3 YRDC VWA8 INO80C
BGN NAT1 SSRP1 PTP4A2 CDH26 KLHDC8B ZNF174 ANXA9 ELMO3 XCR1 LRIG2 CD48 NAAA ATP4A FCMR UEVLD NQO2 THYN1 EPHX1 GARS1 PATZ1 MTUS2 ENTPD5 ATP7A MED31
POLE2 FMO5 CD74 SLC33A1 STX19 RNASET2 TRPC7 AK8 HOXB2 PTGIR PLIN4 MTHFR FBXW8 VPS53 RCE1 DAZ2 RAB11B NELL1 LOC646862 DNAJC18 MCCC1 ESM1 CFAP96 PDLIM4 TRIM17
STEAP4 FOLR1 FBN1 KIAA1191 PARVA SVBP TAS2R39 CCR9 NUAK2 MMUT FST ACE KCNE2 ZFP69 GAS2 ENPP2 ECRG4 RADX ERCC3 TIMP3 IKBIP TIPIN PRPS1L1 CC2D1B CCND3
NGDN ZBTB48 TMEM106C SSUH2 NIBAN2 C17orf67 PKN3 TIMD4 ACTL7A CP ELOA RASIP1 RLBP1 RBP1 F9 DHX40 REX1BD UNC119B TRAM1 EML4 UBL5 PDE12 NUBP1 FGD4 CAT
FAF1 EPN3 FZD2 BBS9 PRELP CHCHD6 LARP4 ALS2CL C15orf61 TMEM208 CXCR2 LAPTM4B DAD1 SOD1 ATP6AP2 GSTO1 EDA2R ECHS1 MYBBP1A FAM110D LILRB3 HOXA9 OGFOD3 ACOX2 CA12
MZB1 ASB5 TMC5 MYO1C GCM2 ELOC USO1 BCAR3 SEMA3B CDC42BPG IGFBP7 CCPG1 ZNHIT1 ZNF397 FAM110C SDHA SUCLG2 LYPD6B PTGDS S100A3 TMEM95 DCLK1 TLR1 MMS19 EXOSC6
ACTR6 NUDT4 MMP14 C18orf54 TCP11X2 LMCD1 MYO1H EVC2 TNS4 HIPK3 SFRP1 TAX1BP3 EMB CES3 LOC100129520 GGACT IBA57 CLDN2 ETV2 TGFBR2 CCP110 ERI2 KAZALD1 LYAR ACTA2
COMMD5 ZNF354C CALML4 ECE1 CD82 MFAP4 INSR CA2 ARL11 C8orf74 PNKP TMEM101 MAPK1IP1L ROBO4 MRPS10 IQCE KLHDC7A BCKDHB STEAP1 PIGP INTS14 RNF185 SOFU1 DRAM2 NPHS2
DPPA5 ZNF383 DCUN1D1 KDM3B GGN CCDC54 RASGRP4 ARHGDIB CEP85 GSTM5 LGALS3BP HTR2B TALDO1 GRK1 ANKAR SEC24D PATE2 MS4A1 CSNK1G2 ST13 VAMP8 GUSB TADA2A FRAT2 MCOLN3
ETFRF1 FETUB CAB39L ATAD2 UBE2D2 CREB5 FRMPD1 ME1 ENTPD2 CHID1 TMEM143 CNTD1 CRB2 MSS51 RHOD CYS1 CCDC166 BMPR1A CFAP97 RCOR1 CKAP2 MAPK14 BST1 ZAN RIBC1
HGH1 TREML2 CDKAL1 STK39 SSPOP SPIDR C1orf115 JHY GSN AKR1D1 CGNL1 DTX1 MITD1 COL9A3 VIRMA LRG1 MRPL51 TMEM205 MXRA8 MLF1 DNAJB4 GM2A ACO2 TRIM71 SLC26A6
EFEMP1 CCDC25 KL PHACTR2 SLAIN2 AMOTL2 PCDHGA4 MICU3 GNG5 TGS1 SYVN1 CEP70 MCM8 CDT1 SLC2A5 TAX1BP1 CDH17 CCDC60 FAM234A KANK2 SLC22A14 C1QTNF5 MRPL18 KPTN ADGRA3
CNNM3 SDR9C7 RHOBTB1 COX6B2 DBT ZFP28 GUCA2A C5orf34 PBXIP1 OSR1 BRD2 SLC12A2 KICS2 APOOL LRRC1 F11R CROT ABCA4 ITGB7 SGK2 LPAR3 CD164 TCF23 IL6 PFDN5
ANXA10 ERAP1 OR52D1 MTA3 ZNF668 DQX1 CLEC6A ERI1 ZNF326 TMEM177 MIPOL1 GPR68 ESPNL TIMM17A SPAG16 ZNF691 GPR119 CCHCR1 SLC39A4 FAM216B AK9 MYOM2 KRT75 SELENOP SLC16A8
DEPDC5 STRA6 MYO1D MAPK13 DEPDC1 LKAAEAR1 RPAIN RNASE6 ECSCR FGFRL1 SLC25A20 FZD4 DDR2 ITGB8 SERINC2 TICAM1 RP2 SVEP1 AAR2 ERBB3 DAZAP2 CNPY1 STXBP3 UBE2A BRF1
HNRNPF RAB10 HIC1 MACROH2A2 GCC2 RNASE11 CFAP91 NID2 C1QBP UBE2V1 RPL11 MLLT1 WLS DNAH10 COX6B1 MOXD1 BOLA3 PDIA3 TBC1D9 HFE TKTL1 IFT88 HOXD8 FNTB TTR
CSK LRRC39 RCBTB1 FSD2 MAPKAPK2 RAD54L KIF9 DNASE1L1 CHD9 FLI1 PKHD1 DXO IL6ST NDUFB3 SLC43A1 MRPL1 NDUFB9 NMUR1 EGR4 PDS5B FAP HPDL CYB561 PKD2 PHF23
NRXN1 SLC9A1 LIMK2 POLR3A CMTM5 DYNC2LI1 COL8A2 COX11 GLUD1 SUMO3 DLX5 FAM120A ACACB GJC3 LRFN4 EPCAM H2AC25 REXO2 ARID3A LYPD3 ATP5PO LTBP3 ID1 JUN TMEM108
DNAJC3 RASSF7 MAP3K8 BNIP1 MNS1 NAA40 PTPN7 PIGM BMP6 FOXH1 EZR PRPF4 TUT7 ELOVL1 SULF1 CYP21A2 MYO7A MARCHF8 RPP14 WFIKKN2 OCA2 PPFIBP2 DEPP1 EPHB2 TSC2
GYPC PLPPR1 KLHL12 CTF1 LPAR2 LACTB2 TGFBRAP1 ZSWIM7 AASDHPPT MIOS SPATA7 SLC26A2 CCR5 LPAR5 CYP1A2 PRSS58 SCUBE3 SLC46A1 MED23 NUDT9 MOB1B ICMT CYP4F22 NUFIP1 POLR3G
NCAPD2 CLTRN GTF2F2 CLYBL CYP20A1 TMEM181 CNOT8 GDF7 EIF5B TFAP2A GLP2R ZZEF1 FFAR4 CTDSPL TCAF2 C2CD3 MRRF SLC25A30 MIDEAS TPCN1 LNX2 NPHP4 TMEM260 IL9R RXFP4
CABLES2 TRDMT1 DNAAF2 ST8SIA6 NELFE SDS GTSF1L GLB1 FBRS PLEKHG2 ZC3H12C JPT2 XRCC6 ADGRE1 HSD17B12 ACBD5 H2AJ MTHFD1L NAT2 ENG ACAP3 TNFRSF12A STK11 H2BC10 SGMS2
PTGFR IQCF1 DNAH7 CYP2U1 STX18 BAX MORC4 PABIR1 PROKR2 ADD1 ZHX1 AHCYL1 PDLIM2 AQP1 CDH3 COL4A6 COL5A3 SLC29A4 BBS2 OR51T1 STARD6 GOLGA1 C6orf120 DESI2 CORO2A
N4BP3 AOC2 EGFL8 VGLL4 HIP1 YIF1A NUDT15 NKAPL H1-8 NAALADL1 NDP BARD1 JAML SLC6A20 RIN3 GALK1 CFAP54 KCNK7 ITFG1 C10orf88 NCAPG FOXR2 HEPACAM2 F2 MSH4
PAICS SLC25A19 TMEM52 CFAP57 CPS1 PDIA4 TRAF2 CLDN1 ZNF585A ODAD1 MNMIP1 ZNF292 SIGLEC1 BFSP2 ERLIN2 SLC31A2 ALOX5AP HS1BP3 SLC22A8 ALPK1 TMEM245 TRPM7 COX10 ANKRD10 TTI2
PKD1L3 LRP5 ALDH7A1 ANKRD13C GPR174 APOA2 ADGRG4 OLIG2 ADGRA2 TEAD1 CLEC4D PLTP SLC19A1 C2orf76 CCDC13 ENTR1 TNNI2 KRT5 ADPRHL1 NME3 MAP3K6 PRLR ODAD4 IL36B OR51A7
ARF4 ARHGEF5 SLC27A1 STK4 ARL5A UACA MTHFD1 PHKG1 INCENP FOXA2 MAGEB1 SNAP29 ARHGEF19 FKBP14 SDCBP2 C9orf78 HNF4A ENPP5 LCA5L ZNF175 TOMM20 ACBD6 PTGIS BEND5 USP2
RAB19 CD2 SLC22A6 PIK3C2B DMAP1 RIMOC1 NACA KYAT3 ZNF622 H2BC4 INTS15 HOXC5 NAALADL2 SH2D1A PKN2 RPL13 ZNF274 BOK ANKRD23 PLAT DTYMK NDUFA7 WWC2 ELK3 PIPOX
PXMP2 IGFN1 LEPR CTNNB1 ST6GALNAC4 TNIP3 ENPP6 IFT52 ZNF275 ARL13B RBM45 MSX1 ZNF438 PTPRB BPHL CCR1 SOAT1 MROH7 KLHL38 TXLNA REG3A ARMH4 TFB1M TSSK2 PCGF5
LOC100652824 HELB TMEM225 CBLB HAX1 VPS9D1 PSKH1 ZBTB35 CRISPLD2 CCDC63 ARHGAP25 UNC13C EFCAB14 CETN2 LAPTM4A SNX8 OR4K2 CCL2 NKPD1 CREB3 ACTN1 LRRK1 MAPK4 BZW2 TSSK1B
ATAD2B ITIH2 PRPS2 WDR86 RTEL1 CYP4F8 EPHA3 CFAP298 PARP6 ZDHHC9 PIGG LRRC26 KLK6 DPY19L4 RABEP2 PDE6D REC8 KIF16B SHBG RSPO4 ADCY7 DENND6A ACVR2B COPB2 RNF13
DNALI1 PSD2 IZUMO3 LSMEM1 COX18 TERT SIRT5 TINAGL1 AQP5 POC5 LRWD1 LIFR CD14 TMEM176A C3orf38 PLLP CTDSP1 DSP EIF3E NDOR1 PPP2R1A AHR PSAT1 LSM4 PDIA6
MAPK15 CARNS1 PPARGC1A RNF217 ANKIB1 CCR2 TUSC1 DNAI4 ZC2HC1C OSGIN2 UGT2A3 LOC152586 AP1S2 CTC1 COL1A1 TBC1D10B LONP2 FZD9 SKIDA1 CYTL1 OCLN TSACC ZFAND4 THBS1 TMEM71
SH2D4B FAAP24 TLK1 DCT IRF1 CPED1 BMX GAS6 LYZ OSMR HOXD3 NDUFB2 DIPK1C VPREB3 CPNE2 DAAM2 MDK NCSTN ELP4 LPAR6 USP54 EVA1C RDH5 MPPED2 CCDC146
NSL1 PTPN21 SACK1A DLX3 PROCR MPDU1 FOXI2 FOXD1 CFLAR CEP128 GLUL HOXB6 SLC15A3 FABP2 CXCL12 NLRP10 CLMP TYMP ZBTB26 HADH TBXAS1 ZNF800 LRRC45 NXNL2 PDZK1
CD79A ANKMY1 AXIN1 PHLDB1 PCOLCE ANLN OOEP MOCS3 ITK DRAP1 ATP6V1B1 MPPE1 TMEM100 DBX2 CCR4 SAMSN1 ARL13A NR6A1 TCN2 BLTP2 FBXO46 FOXJ1 SCYL2 SPACA1 XAF1
CFAP74 TMPRSS6 SERTAD3 TBCB ITGA5 CRYAB KIF5B FAHD1 S100A8 ANGPT1 NCR1 SAV1 TNN PROX2 ANKRD16 SAA1 NAT9 COL8A1 TRIR MATN3 VAMP7 TMED10 FAM162A RPP21 CD300E
GLE1 CACUL1 SERPINH1 DDX3Y PFN2 APOE HPS4 MYL9 RHOT2 TCAIM RGS1 EPHB3 PCMTD2 SIK2 MIXL1 UGT2B7 ZFP62 FABP4 TEKT5 AHCYL2 PHGDH SEC11C TEN1 RNF216 FLJ22184
ZC3H12B NDRG1 MRPS22 ACADS EIF4G2 ATP10B ACSM4 WDR43 ECM2 FSHB PYCR3 APLP2 PAG1 OCRL CXCR3 TOM1L2 BLVRB CPSF3 RAB3IL1 CACNA1S OSTF1 PRSS33 EPPK1 SETD7 BDH2
NSMCE1 ERCC6L SLC2A2 FBXW10 ZNF8 SOX13 WDR44 PROZ ERBB2 OR11L1 PLEKHG3 PTGDR2 AKR1C4 C2orf68 KIRREL3 TAT IZUMO1 COMTD1 HSPG2 ADH7 CDCP2 BCKDK OSBP GFAP ITIH5
SNX9 CCDC117 FBN2 ABCD4 ATP1A4 ITGB5 GEMIN6 ASB11 TNS1 A2M SPARC CNST HPS3 PLEK2 FHIP1A TMEM220 IRAK1 CSRNP2 PREB PARP2 MPND C15orf40 PHF24 GUCY2D CDC25A
UBQLN1 UPK3B P2RY13 FNTA CFAP44 TNS2 ACAD8 NUDT12 STAP2 IL1A FBXW9 STIM1 POFUT4 RWDD3 TRIOBP PPP1R9A SLC25A17 ANKRD60 RAB39B MOBP TEX47 JUP TRIM60 APP DYNLRB2
PLCB2 SSH2 FBLN1 ADRB2 CPN1 PACS2 CTBP1 KCNK5 IQUB CIDEB FIZ1 LTB4R MXD3 ST6GALNAC2 ELAVL1 AGA HPGD GRXCR1 LXN BORCS8 VIPAS39 ADAP2 POFUT2 ESAM FKBP10
ACKR2 GATM TLR5 MESD UBAC1 SLC16A1 RGS11 C8B PSAP SLC16A13 ZC3H10 CARD19 ARTN ZFYVE26 HDAC6 CHCHD10 TBC1D12 VWA3A KRT18 MYH4 BIRC7 CLEC14A KIF13B ANAPC16 PPM1G
SP6 IGF2BP3 VPS37C DARS2 ZKSCAN2 IDO1 MSI1 UBE2J1 NYX AGPS CLEC12A DCAF4 OR52J3 MRPS7 CCR3 DOCK7 TTC21A IFNE KRT24 PLCD4 ANXA2 RHOG SNAPC4 DLC1 ATOX1
S100A16 SMC4 RASSF8 RABGAP1L RAP1B GATAD2A METTL3 GTF2E2 GLB1L KCNJ13 P2RY12 HP RCBTB2 ZDHHC5 ANGPT2 SHC4 CAMKMT STIM2 CERS2 EXO5 NOL12 ZNF474 FBXO31 MRPS35 AMFR
TDRD9 MCM2 XPO4 OXLD1 EML3 TUBGCP3 RPL18A GOSR1 RNF167 PLA2G10 MRPL33 TAS2R41 SCARF1 PKD2L1 TSG101 EIF4E2 BCO1 MRPL17 SREBF1 ADAMTS1 RFK ELOVL3 CHCT1 GLMP F13A1
TAS2R14 PCDHGB7 SUV39H2 MMP28 FOXF1 TIMP1 UBL3 OSM FGF18 ACSM2A ARFIP1 ABO PLIN3 CASS4 SLC25A39 STK3 F2RL1 ZNRF2 SIRAL2 MAP2K6 MRPS5 TRIM63 TIMM22 KANK3 NPC2
HDAC8 FSAF1 DIP2A CENPO KIRREL1 DHX29 PRRG4 DDX60 RAB3IP ARSA ADCY10 GK RPS27L KLF8 DNAAF11 TPT1 BLOC1S5 NABP1 RHOB MARK4 GLTP C9orf50 AEBP1 GRB14 NXT2
BDKRB1 PMP22 ABHD3 ARHGAP22 CENPN GNG11 FSTL1 CDC6 COPS8 SNX22 SMIM19 SFTPD TBCD GLIS3 ZNF672 THNSL1 CCDC158 TLR2 PRR5L ZNF780A FBXO36 CYP4A22 ACOT12 ITPKB SEC61G
H1-2 HNRNPA2B1 NPR3 ZNF638 TBC1D16 CSE1L FGB FBH1 PGLS CKB OSGIN1 SUGCT ZC3H7B DRC7 WSCD1 ZDHHC23 COLEC12 TRAF5 FADS3 HSF1 TMEM222 PIWIL4 CHD4 GSTK1 MAPK6
CAPS2 CNN3 SMARCA2 EIF1AY SHMT1 RNFT1 FBXO5 MAP7 EFHD1 SLFN5 SOCS4 CD6 PSMD4 SMCR8 PGBDF CREB1 GARRE1 MED27 MYBL1 GNAS ZCCHC4 UBR4 MMP8 MRC2 CLEC4G
NUP42 ADAMTS4 SACK1H RNF7 EMX2 LIPE TBC1D10A UCP3 MPP7 TK1 NUP54 EPHA8 SLC35D2 TIRAP LEMD2 FAM209B WDR38 LRRK2 HIPK2 PCDHGB6 TCL1A LRRC71 GATA4 RNF152 GRAMD2B
CAPN1 ACVR1 VKORC1 RNF223 GABRA3 MORC1 SIX3 FAM228B LRRC20 PRKCSH CYB5B GFUS PABPC1 WBP2NL PLEKHG6 IPO8 CSNK2B RBM38 LCOR FIRRM
